Compound: GR 127935
Species: Homo sapiens
Database: DGIdb

Targets (29):
- ATAD5 (ATPase family AAA domain containing 5): DTC
- ATXN2 (ataxin 2): DTC
- BAZ2B (bromodomain adjacent to zinc finger domain 2B): DTC
- CBX1 (chromobox 1): DTC
- CYP2C19 (cytochrome P450 family 2 subfamily C member 19): DTC
- CYP2C9 (cytochrome P450 family 2 subfamily C member 9): DTC
- DRD1 (dopamine receptor D1): DTC
- EHMT2 (euchromatic histone lysine methyltransferase 2): DTC
- GMNN (geminin DNA replication inhibitor): DTC
- HTR1A (5-hydroxytryptamine receptor 1A): agonist; GuideToPharmacology
- HTR1B (5-hydroxytryptamine receptor 1B): agonist, inhibitor; GuideToPharmacology
- HTR1D (5-hydroxytryptamine receptor 1D): agonist, inhibitor; GuideToPharmacology
- HTR1E (5-hydroxytryptamine receptor 1E): agonist; GuideToPharmacology
- HTR1F (5-hydroxytryptamine receptor 1F): agonist; GuideToPharmacology
- HTR2A (5-hydroxytryptamine receptor 2A): agonist; GuideToPharmacology
- HTR2B (5-hydroxytryptamine receptor 2B): agonist; GuideToPharmacology
- HTR2C (5-hydroxytryptamine receptor 2C): agonist; GuideToPharmacology
- HTR6 (5-hydroxytryptamine receptor 6): agonist; GuideToPharmacology
- IDH1 (isocitrate dehydrogenase (NADP(+)) 1): DTC
- KCNH2 (potassium voltage-gated channel subfamily H member 2): DTC
- KDM4A (lysine demethylase 4A): DTC
- MAPK1 (mitogen-activated protein kinase 1): DTC
- MPHOSPH8 (M-phase phosphoprotein 8): DTC
- MTOR (mechanistic target of rapamycin kinase): DTC
- RAD52 (RAD52 DNA repair protein): DTC
- RAD54L (RAD54 like): DTC
- SMAD3 (SMAD family member 3): DTC
- THPO (thrombopoietin): DTC
- TP53 (tumor protein p53): DTC
